Oryctolagus cuniculus: curated Gene Ontology annotations (part 6 of 15)
Source: UniProt-GOA
Evidence codes: EXP inferred from experiment; IC inferred by curator; IDA direct assay; IMP mutant phenotype; IPI physical interaction; ISS sequence or structural similarity; NAS non-traceable author statement; ND no data; TAS traceable author statement

cholinesterase activity (molecular function, GO:0004104)
- BCHE: enables, ISS

chondroitin sulfate binding (molecular function, GO:0035374)
- DPYSL3: enables, ISS

chromatin DNA binding (molecular function, GO:0031490)
- PPARGC1A: enables, ISS

chromatin binding (molecular function, GO:0003682)
- SAMD1: enables, ISS
- SHMT2: enables, ISS
- PRKCB: enables, ISS
- PPARG: enables, ISS
- RAG2 (V(D)J recombination-activating protein 2): enables, ISS
- SSBP1: enables, ISS
- MED1: enables, ISS

cis-regulatory region sequence-specific DNA binding (molecular function, GO:0000987)
- LOC100358571: enables, ISS

cis-stilbene-oxide hydrolase activity (molecular function, GO:0033961)
- EPHX1 (Epoxide hydrolase 1): enables, ISS

class I DNA-(apurinic or apyrimidinic site) endonuclease activity (molecular function, GO:0140078)
- RPS3: enables, ISS

collagen binding (molecular function, GO:0005518)
- MMP13: enables, ISS
- PDGFA: enables, ISS

complement component C5a receptor activity (molecular function, GO:0004878)
- C5AR1: enables, ISS

connexin binding (molecular function, GO:0071253)
- CXADR: enables, ISS

copper ion binding (molecular function, GO:0005507)
- MT3: enables, ISS
- SOD1: enables, ISS
- AOC1: enables, ISS
- TP53: enables, ISS
- ANG: enables, ISS
- PRNP: enables, ISS
- IL1A: enables, ISS

core promoter sequence-specific DNA binding (molecular function, GO:0001046)
- JPH2: enables, ISS

coreceptor activity (molecular function, GO:0015026)
- ITGB8: enables, ISS
- GHSR (Growth hormone secretagogue receptor type 1): enables, ISS
- RAMP2: enables, ISS

creatine kinase activity (molecular function, GO:0004111)
- CKM: enables, EXP PMID:5499971; enables, ISS
- CKB: enables, ISS; enables, ISS (occurs in brown adipose tissue; positively regulates adaptive thermogenesis; part of futile creatine cycle)

creatine:sodium symporter activity (molecular function, GO:0005309)
- SLC6A8: enables, IDA PMID:8473283

cyanamide hydratase activity (molecular function, GO:0018820)
- CA2: enables, ISS
- CA1: enables, ISS

cyclin-dependent protein serine/threonine kinase activity (molecular function, GO:0004693)
- CDK14: enables, ISS

cystathionine beta-synthase activity (molecular function, GO:0004122)
- CBS: enables, ISS

cysteine-type endopeptidase activator activity involved in apoptotic process (molecular function, GO:0008656)
- G1SQF0: enables, ISS

cysteine-type endopeptidase activity (molecular function, GO:0004197)
- CASP3: enables, ISS
- G1SQF0: enables, ISS
- LGMN (Legumain): enables, IMP (occurs in kidney; occurs in spleen; occurs in liver; occurs in brain; occurs in testis) PMID:9065484

cysteine-type endopeptidase inhibitor activity (molecular function, GO:0004869)
- SPOCK1: enables, ISS

cysteine-type endopeptidase regulator activity involved in apoptotic process (molecular function, GO:0043028)
- FOXL2: enables, ISS

cysteine-type peptidase activity (molecular function, GO:0008234)
- CAPN3: enables, ISS
- G1SQF0: enables, ISS

cytochrome-c oxidase activity (molecular function, GO:0004129)
- MT-CO2: enables, ISS; contributes to, ISS
- MT-CO1: enables, ISS; contributes to, ISS
- MT-CO3: enables, ISS

cytokine activity (molecular function, GO:0005125)
- TIMP1: enables, ISS
- CNTF: enables, ISS
- VEGFA: enables, ISS

cytoskeletal adaptor activity (molecular function, GO:0008093)
- GAS2L2: enables, ISS

cytoskeletal motor activator activity (molecular function, GO:0140660)
- ACTA1: enables, IDA PMID:16179973

cytoskeletal protein binding (molecular function, GO:0008092)
- NEBL: enables, ISS

dAMP kinase activity (molecular function, GO:0047506)
- AK1: enables, ISS

deSUMOylase activity (molecular function, GO:0016929)
- HINT1: enables, ISS

deacetylase activity (molecular function, GO:0019213)
- AADAC: enables, IDA PMID:9665742

death receptor binding (molecular function, GO:0005123)
- TMBIM1: enables, ISS

delayed rectifier potassium channel activity (molecular function, GO:0005251)
- KCNQ1: enables, ISS
- KCNB1: enables, ISS
- KCNB2: enables, ISS
- KCNA5: enables, ISS
- KCNE1: enables, ISS
- KCNA2: enables, ISS

deoxyribonuclease I activity (molecular function, GO:0004530)
- DNASE1: enables, EXP PMID:9230129

diamine oxidase activity (molecular function, GO:0052597)
- AOC1: enables, ISS

digestive hormone activity (molecular function, GO:0046659)
- SCT: enables, ISS

dipeptidase activity (molecular function, GO:0016805)
- DPEP1: enables, ISS

dipeptide transmembrane transporter activity (molecular function, GO:0071916)
- SLC15A2: enables, ISS
- SLC15A1: enables, IDA PMID:8139693; enables, IDA PMID:9051570; enables, IDA PMID:12082113

disordered domain specific binding (molecular function, GO:0097718)
- RYR1: enables, IPI with UniProtKB:P07293 PMID:12620094

double-stranded DNA binding (molecular function, GO:0003690)
- LOC100358571: enables, ISS
- RAD51: enables, ISS

dynein light intermediate chain binding (molecular function, GO:0051959)
- RAB11A: enables, ISS

endonuclease activity (molecular function, GO:0004519)
- RAG1: enables, ISS

endopeptidase activity (molecular function, GO:0004175)
- CASP3: enables, ISS
- G1SQF0: enables, ISS
- MMP13: enables, ISS
- F9: enables, ISS
- MMP2 (72 kDa type IV collagenase): enables, ISS

endoribonuclease activity, cleaving siRNA-paired mRNA (molecular function, GO:0070551)
- AGO2: enables, ISS

endothelin receptor activity (molecular function, GO:0004962)
- EDNRB: enables, ISS

enterobactin binding (molecular function, GO:1903981)
- ALB: enables, ISS

enzyme activator activity (molecular function, GO:0008047)
- ARL1: enables, ISS

enzyme binding (molecular function, GO:0019899)
- Q8HZM9: enables, ISS
- EIF4E: enables, ISS
- PPP3CB: enables, ISS

enzyme inhibitor activity (molecular function, GO:0004857)
- PLN: enables, IDA PMID:12032137
- DYNLL1: enables, ISS
- SLN: enables, IDA PMID:12032137

enzyme-substrate adaptor activity (molecular function, GO:0140767)
- PPP2R2A: enables, ISS

epoxide hydrolase activity (molecular function, GO:0004301)
- EPHX1: enables, ISS

erythropoietin receptor binding (molecular function, GO:0005128)
- EPO (Erythropoietin): enables, ISS

estrogen 16-alpha-hydroxylase activity (molecular function, GO:0101020)
- CYP1A1: enables, ISS
- CYP1A2: enables, ISS

estrogen 2-hydroxylase activity (molecular function, GO:0101021)
- CYP1A1: enables, ISS
- CYP1A2: enables, ISS

eukaryotic initiation factor 4E binding (molecular function, GO:0008190)
- EIF4G1: enables, ISS
- EIF4EBP1: enables, ISS

eukaryotic initiation factor 4G binding (molecular function, GO:0031370)
- EIF4E: enables, ISS

eukaryotic translation initiation factor 2alpha kinase activity (molecular function, GO:0004694)
- EIF2AK1: enables, ISS (part of positive regulation of mitophagy; part of protein localization to mitochondrion); enables, IDA PMID:3745199

excitatory extracellular ligand-gated monoatomic ion channel activity (molecular function, GO:0005231)
- Trpv1: enables, ISS

extracellular ligand-gated monoatomic ion channel activity (molecular function, GO:0005230)
- Trpv1: enables, ISS

fatty acid amide hydrolase activity (molecular function, GO:0017064)
- NAAA: enables, ISS

fatty acid binding (molecular function, GO:0005504)
- PMP2: enables, ISS
- ALB: enables, ISS

fatty acid derivative binding (molecular function, GO:1901567)
- PPP1CA: enables, IDA PMID:10807923

ferric iron binding (molecular function, GO:0008199)
- ACP5 (Tartrate-resistant acid phosphatase type 5): enables, ISS

ferrous iron binding (molecular function, GO:0008198)
- ACP5: enables, ISS

ferroxidase activity (molecular function, GO:0004322)
- FTH1: enables, ISS

fibronectin binding (molecular function, GO:0001968)
- TNFAIP6: enables, ISS
- VEGFA: enables, ISS

flavin adenine dinucleotide binding (molecular function, GO:0050660)
- ACOX2: enables, ISS
- AOX1: enables, ISS

flavonoid binding (molecular function, GO:0097243)
- IP6K2: enables, ISS

follicle-stimulating hormone activity (molecular function, GO:0016913)
- CGA: enables, ISS
- FSHB: enables, ISS

four-way junction DNA binding (molecular function, GO:0000400)
- HMGB1: enables, ISS
- LOC100358571: enables, ISS
- G1SQ29: enables, ISS

fructose 1,6-bisphosphate 1-phosphatase activity (molecular function, GO:0042132)
- FBP1: enables, IDA PMID:202200; enables, ISS

fructose binding (molecular function, GO:0070061)
- SLC2A5: enables, ISS

fructose transmembrane transporter activity (molecular function, GO:0005353)
- SLC2A3: NOT enables, ISS
- SLC2A5: enables, ISS

fructose-1-phosphate aldolase activity (molecular function, GO:0061609)
- ALDOB (Fructose-bisphosphate aldolase B): enables, ISS

fructose-bisphosphate aldolase activity (molecular function, GO:0004332)
- ALDOB: enables, ISS
- ALDOA (Fructose-bisphosphate aldolase A): enables, IMP PMID:8419316; enables, IDA PMID:20129922; enables, IMP PMID:23495010

fructose:sodium symporter activity (molecular function, GO:0140930)
- SLC5A10: enables, ISS

fucose binding (molecular function, GO:0042806)
- ACR: enables, ISS

fucose transmembrane transporter activity (molecular function, GO:0015150)
- SLC5A1: enables, IDA PMID:7537337

fumarate transmembrane transporter activity (molecular function, GO:0015138)
- SLC13A2: enables, ISS

galactose transmembrane transporter activity (molecular function, GO:0005354)
- SLC2A3: enables, ISS
- SLC5A1: enables, IDA (has input D-galactose) PMID:7537337

galactose:sodium symporter activity (molecular function, GO:0015371)
- SLC5A1: enables, ISS

galactoside 2-alpha-L-fucosyltransferase activity (molecular function, GO:0008107)
- FUT2: enables, EXP PMID:7721792

galactosylceramidase activity (molecular function, GO:0004336)
- LCT: enables, ISS (has input beta-D-galactosyl-(1<->1')-N-hexadecanoylsphinganine); enables, ISS (has input N-(hexadecanoyl)-beta-D-galactosylsphingosine)

gamma-aminobutyric acid:sodium:chloride symporter activity (molecular function, GO:0005332)
- SLC6A12: enables, ISS

gap junction hemi-channel activity (molecular function, GO:0055077)
- GJA1: enables, ISS

gastrin receptor activity (molecular function, GO:0015054)
- CCKBR: enables, ISS

gluconolactonase activity (molecular function, GO:0004341)
- RGN: enables, ISS

glucose 1-dehydrogenase (NAD+) activity (molecular function, GO:0047934)
- H6PD: enables, ISS

glucose 1-dehydrogenase (NADP+) activity (molecular function, GO:0047935)
- H6PD: enables, ISS

glucose-6-phosphate 1-epimerase activity (molecular function, GO:0047938)
- GPI: enables, ISS

glucose-6-phosphate dehydrogenase activity (molecular function, GO:0004345)
- H6PD: enables, ISS

glucose-6-phosphate isomerase activity (molecular function, GO:0004347)
- GPI: enables, ISS

glucosylceramidase activity (molecular function, GO:0004348)
- LCT: enables, ISS (has input beta-D-glucosyl-(1<->1')-N-hexadecanoylsphinganine); enables, ISS (has input beta-D-glucosyl-N-hexadecanoylsphingosine)

glucuronosyltransferase activity (molecular function, GO:0015020)
- UGT1 (UDP-glucuronosyltransferase 1A6): enables, ISS
- Ugt1a4: enables, ISS

glutamate receptor activity (molecular function, GO:0008066)
- GRM6: enables, ISS

glutamate:sodium symporter activity (molecular function, GO:0015501)
- SLC1A1: enables, IDA PMID:1280334; enables, ISS

glutathione dehydrogenase (ascorbate) activity (molecular function, GO:0045174)
- CLIC1: enables, ISS

glutathione disulfide oxidoreductase activity (molecular function, GO:0015038)
- GLRX: enables, IDA PMID:19542013

glutathione peroxidase activity (molecular function, GO:0004602)
- GPX1: enables, ISS

glutathione transferase activity (molecular function, GO:0004364)
- Q08863 (Glutathione S-transferase alpha I): enables, ISS
- Q08862 (Glutathione S-transferase Yc): enables, ISS

glyceraldehyde-3-phosphate dehydrogenase (NAD+) (phosphorylating) activity (molecular function, GO:0004365)
- GAPDH: enables, ISS

glycerol dehydrogenase (NADP+) activity (molecular function, GO:0047956)
- AKR1B1: enables, ISS

glycerol-3-phosphate dehydrogenase (NAD+) activity (molecular function, GO:0141152)
- GPD1: enables, ISS

glycerone-phosphate O-acyltransferase activity (molecular function, GO:0016287)
- GNPAT: enables, IDA PMID:9459311

glycerophospholipase activity (molecular function, GO:0004620)
- LYPLA1: enables, ISS

glycerophospholipid phospholipase A1 activity (molecular function, GO:0008970)
- PLB1: enables, IDA PMID:8509424
- LIPC: enables, ISS

glycine N-methyltransferase activity (molecular function, GO:0017174)
- GNMT: enables, EXP PMID:8281755; enables, EXP PMID:4692843; enables, ISS

glycine betaine:sodium:chloride symporter activity (molecular function, GO:0140814)
- SLC6A12: enables, ISS

glycine binding (molecular function, GO:0016594)
- GNMT: enables, ISS

glycine hydroxymethyltransferase activity (molecular function, GO:0004372)
- SHMT2: enables, ISS
- SHMT1: enables, IDA (has input L-allothreonine zwitterion) PMID:7358720; enables, IDA (has input L-allothreonine zwitterion; has input L-threonine zwitterion) PMID:5699057; enables, IDA (has input (6R)-5,10-methenyltetrahydrofolate) PMID:2201683

glycine oxidase activity (molecular function, GO:0043799)
- DAO: enables, ISS

glycogen phosphorylase activity (molecular function, GO:0008184)
- PYGM: enables, ISS

glycogenin glucosyltransferase activity (molecular function, GO:0008466)
- GYG1: enables, IDA PMID:1281472; enables, IDA PMID:2526735; enables, EXP PMID:8143846

growth factor activity (molecular function, GO:0008083)
- VEGFA: enables, ISS
- PDGFA: enables, ISS

guanyl nucleotide binding (molecular function, GO:0019001)
- EEF1A1: enables, TAS

guanyl-nucleotide exchange factor activity (molecular function, GO:0005085)
- EIF2B4: enables, ISS PMID:27023709; contributes to, ISS
- EIF2B5: enables, IMP PMID:8168527; enables, ISS PMID:27023709; contributes to, ISS
- EIF2B2: enables, ISS PMID:27023709; contributes to, ISS
- ARHGEF15: enables, ISS

heat shock protein binding (molecular function, GO:0031072)
- STIP1 (Stress-induced-phosphoprotein 1): enables, IPI with UniProtKB:P30946 (occurs in brain; occurs in liver; occurs in oviduct; occurs in cytosol) PMID:8423808; enables, IPI with UniProtKB:A0A0G2JH20 PMID:8423808

heme binding (molecular function, GO:0020037)
- CYP11A1: enables, ISS
- EIF2AK1: enables, ISS
- HRG (Histidine-rich glycoprotein): enables, ISS
- HPX (Hemopexin): enables, IDA PMID:10504726
- CYP2E1: enables, ISS
- PTGS2: enables, ISS
- CYP1A2: enables, ISS
- CYP27A1: enables, ISS

heparan sulfate binding (molecular function, GO:1904399)
- PPIA: enables, ISS

heparan sulfate proteoglycan binding (molecular function, GO:0043395)
- HRG: enables, ISS
- APOE: enables, ISS

heparin binding (molecular function, GO:0008201)
- HRG: enables, ISS
- AOC1: enables, ISS
- CXCL8 (Interleukin-8): enables, ISS
- SPA17 (Sperm surface protein Sp17): enables, IDA PMID:11415432
- APOE: enables, ISS
- ANG: enables, ISS
- VEGFA: enables, ISS

high voltage-gated calcium channel activity (molecular function, GO:0008331)
- CACNA1A: contributes to, IDA PMID:1849233
- CACNA1C: enables, IDA PMID:23145875; enables, IDA (part of calcium ion transmembrane transport via high voltage-gated calcium channel) PMID:25527503

high-affinity L-glutamate transmembrane transporter activity (molecular function, GO:0005314)
- SLC1A1: enables, IDA PMID:1280334; enables, ISS

histone H3K23 ubiquitin ligase activity (molecular function, GO:0140234)
- HLTF: enables, ISS

histone H3K4me3 reader activity (molecular function, GO:0140002)
- RAG2: enables, ISS

histone H3K9me2/3 reader activity (molecular function, GO:0062072)
- HLTF: enables, ISS

histone H3T6 kinase activity (molecular function, GO:0035403)
- PRKCB: enables, ISS

histone binding (molecular function, GO:0042393)
- PRKCB: enables, ISS
- NASP: enables, ISS
- RAG1: enables, ISS

histone chaperone activity (molecular function, GO:0140713)
- NASP: enables, ISS

hormone activity (molecular function, GO:0005179)
- SCT: enables, ISS
- Q2TIL1: enables, ISS
- Q2LDA4: enables, ISS
- BGLAP: enables, ISS
- PTHLH: enables, ISS
- IAPP: enables, ISS

hyaluronan synthase activity (molecular function, GO:0050501)
- HAS2 (Hyaluronan synthase 2): enables, ISS

hyaluronic acid binding (molecular function, GO:0005540)
- TNFAIP6: enables, ISS
- HYAL2: enables, ISS

hyaluronoglucuronidase activity (molecular function, GO:0033906)
- HYAL2: enables, ISS

hyalurononglucosaminidase activity (molecular function, GO:0004415)
- HYAL1: enables, ISS
- HYAL2: enables, ISS

hydrolase activity (molecular function, GO:0016787)
- HINT1: enables, ISS
- Translation elongation factor 1, EEF1A2 variant complex: enables, NAS PMID:25326326
- Translation elongation factor 1, EEF1A1 variant complex: enables, NAS PMID:25326326

hydrolase activity, acting on carbon-nitrogen (but not peptide) bonds (molecular function, GO:0016810)
- AADAC: enables, IDA (has input flutamide) PMID:22207054

hydroxymethylglutaryl-CoA reductase (NADPH) activity (molecular function, GO:0004420)
- HMGCR: enables, ISS

hydroxytrimethyllysine aldolase activity (molecular function, GO:0120567)
- SHMT1: enables, ISS

hypotaurine monooxygenase activity (molecular function, GO:0047822)
- FMO3: enables, ISS
- FMO1: enables, ISS

identical protein binding (molecular function, GO:0042802)
- RYR3: enables, IPI with UniProtKB:Q9TS33 PMID:11353864
- ACTA1: enables, IPI with UniProtKB:P68135 PMID:12917436; enables, IPI with UniProtKB:P68135 PMID:15328537; enables, IPI with UniProtKB:P68135 PMID:17911258
- SLC9A3: enables, ISS
- FBP1: enables, ISS
- DHRS4: enables, ISS
- Trpv5: enables, IPI with UniProtKB:Q9XSM3 PMID:12574114
- HCN4: enables, IDA PMID:34166608
- PLN: enables, IPI with UniProtKB:P61015 PMID:17804809; enables, IPI with UniProtKB:P61015 PMID:21576492; enables, IPI with UniProtKB:P61015 PMID:24207128
- TPM1: enables, ISS
- OPN1MW: enables, ISS
- APOE: enables, ISS
- MMAA: enables, ISS
- TMEM38A: enables, IPI with UniProtKB:A5A6S6 PMID:17611541
- KCNK1: enables, ISS
- PRNP: enables, IPI with UniProtKB:Q95211 PMID:21041683
- TGFB3: enables, ISS
- RYR1: enables, IPI with UniProtKB:P11716 PMID:16084392; enables, IPI with UniProtKB:P11716 PMID:25470059; enables, IPI with UniProtKB:P11716 PMID:2550460
- DPYSL3: enables, ISS
- TRPV2 (Ion transport domain-containing protein): enables, IPI with UniProtKB:G1SNM3 PMID:26779611; enables, IPI with UniProtKB:G1SNM3 PMID:29728656
- MLC1: enables, ISS
- TPM2: enables, ISS

immunoglobulin binding (molecular function, GO:0019865)
- HRG: enables, ISS

immunoglobulin receptor binding (molecular function, GO:0034987)
- P04221: enables, IPI with UniProtKB:Q2V8M5 PMID:20031218
- P01870 (Ig gamma chain C region): enables, IPI with UniProtKB:Q2V8M5 PMID:20031218

inositol 1,4,5-trisphosphate-gated calcium channel activity (molecular function, GO:0005220)
- Q6PQ41 (RyR/IP3R Homology associated domain-containing protein): enables, ISS

inositol hexakisphosphate 5-kinase activity (molecular function, GO:0000832)
- IP6K2: enables, EXP PMID:10567691; enables, ISS

insulin-like growth factor binding (molecular function, GO:0005520)
- IGF1R: enables, ISS

insulin-like growth factor receptor binding (molecular function, GO:0005159)
- IGF1: enables, ISS

integrin binding (molecular function, GO:0005178)
- PPIA: enables, ISS
- ICAM5: enables, ISS
- IL1B: enables, ISS
- FGF2: enables, ISS
- SPP1: enables, ISS

interleukin-8 receptor binding (molecular function, GO:0005153)
- CXCL8: enables, ISS

intracellularly ATP-gated chloride channel activity (molecular function, GO:0005260)
- CFTR: enables, ISS

intracellularly cAMP-activated cation channel activity (molecular function, GO:0005222)
- HCN4: enables, IDA PMID:10212270; enables, ISS
- HCN1: enables, ISS

intracellularly gated calcium channel activity (molecular function, GO:0015278)
- Trpv1: enables, ISS
- RYR2: enables, ISS
- RYR1: enables, IMP PMID:9857007

inward rectifier potassium channel activity (molecular function, GO:0005242)
- KCNJ2: enables, IDA PMID:9533862; enables, IDA PMID:8307148; enables, ISS

iodide transmembrane transporter activity (molecular function, GO:0015111)
- SLC5A6: enables, ISS

iron ion binding (molecular function, GO:0005506)
- PPP1CA: enables, ISS
- AOX1: enables, ISS
- FTL: enables, ISS
- ALOX15: enables, ISS

iron-responsive element binding (molecular function, GO:0030350)
- ACO1: enables, ISS

kinase activator activity (molecular function, GO:0019209)
- EEF1A1: enables, ISS

kinase activity (molecular function, GO:0016301)
- LOC100348776: enables, ISS

lactase activity (molecular function, GO:0000016)
- LCT: enables, IDA PMID:1388157

lamin binding (molecular function, GO:0005521)
- SHMT1: enables, ISS

laminin receptor activity (molecular function, GO:0005055)
- DAG1: enables, IDA PMID:16475793

laminin-1 binding (molecular function, GO:0043237)
- DAG1: enables, IDA PMID:1741056

leukotriene B4 12-hydroxy dehydrogenase activity (molecular function, GO:0097257)
- PTGR1: enables, ISS

ligand-gated channel activity (molecular function, GO:0022834)
- KCNK1: enables, ISS

ligand-gated sodium channel activity (molecular function, GO:0015280)
- SCNN1A: contributes to, ISS
- SCNN1G: contributes to, ISS
- SCNN1B: contributes to, ISS

linoleate 13S-lipoxygenase activity (molecular function, GO:0016165)
- ALOX15: enables, ISS

lipid binding (molecular function, GO:0008289)
- BAX: enables, ISS

lipopolysaccharide binding (molecular function, GO:0001530)
- LBP: enables, IDA PMID:2477488

long-chain fatty acid binding (molecular function, GO:0036041)
- UCP1: enables, ISS

low-density lipoprotein particle binding (molecular function, GO:0030169)
- SAMD1: enables, ISS

low-density lipoprotein particle receptor binding (molecular function, GO:0050750)
- APOE: enables, ISS

lysophosphatidic acid phosphatase activity (molecular function, GO:0052642)
- ACP3: enables, ISS

lysozyme activity (molecular function, GO:0003796)
- LYZ (Lysozyme C): enables, IDA PMID:37167

mRNA 3'-UTR binding (molecular function, GO:0003730)
- RBM4: enables, ISS
- PCBP1: enables, ISS

mRNA binding (molecular function, GO:0003729)
- PKM: enables, ISS
- RBM4: enables, ISS

mRNA cap binding (molecular function, GO:0098808)
- AGO2: enables, ISS
- EIF4E: enables, ISS

magnesium ion binding (molecular function, GO:0000287)
- ACTA1: enables, IDA PMID:15640140
- PRKACB: enables, IDA PMID:10807923
- PGM1: enables, IDA PMID:15299905
- ATP4A: enables, ISS
- CASQ1: enables, IDA PMID:4472093

manganese ion binding (molecular function, GO:0030145)
- GYG1: enables, IDA PMID:2526735; enables, ISS
- PPP1CB: enables, IDA PMID:6245879
- SOD2 (Superoxide dismutase [Mn], mitochondrial): enables, ISS
- MGAT1: enables, ISS

mannose:sodium symporter activity (molecular function, GO:0140929)
- SLC5A10: enables, ISS

mannosyl-oligosaccharide 1,2-alpha-mannosidase activity (molecular function, GO:0004571)
- MAN1A1 (Mannosyl-oligosaccharide 1,2-alpha-mannosidase IA): enables, ISS

medium-chain fatty acid omega-1 hydroxylase activity (molecular function, GO:0120503)
- CYP4B1 (Cytochrome P450 4B1): enables, ISS

medium-chain fatty acid omega-hydroxylase activity (molecular function, GO:0140981)
- CYP4B1: enables, IDA PMID:9675139

metal ion binding (molecular function, GO:0046872)
- HRG: enables, ISS
- FBP1: enables, ISS
- RAG1: enables, ISS
- CASQ1: enables, EXP (has input ChEBI:29108) PMID:6480588; enables, IDA PMID:4472093

metallodipeptidase activity (molecular function, GO:0070573)
- ACE: enables, ISS
- DPEP1: enables, ISS

metalloendopeptidase activity (molecular function, GO:0004222)
- MMP14: enables, ISS
- ACE: enables, ISS
- MME: enables, IDA PMID:3162886
- MMP13: enables, ISS
- MMP2: enables, ISS
- MMP3 (Stromelysin-1): enables, ISS
- MMP9: enables, ISS

metalloendopeptidase inhibitor activity (molecular function, GO:0008191)
- SPOCK1: enables, ISS
- TIMP1: enables, ISS

metallopeptidase activity (molecular function, GO:0008237)
- ANPEP: enables, EXP PMID:1978675

methionyl-initiator methionine tRNA binding (molecular function, GO:1990856)
- EIF2S3: enables, ISS

methylglyoxal synthase activity (molecular function, GO:0008929)
- TPI1 (Triosephosphate isomerase): enables, IDA PMID:2021650

miRNA binding (molecular function, GO:0035198)
- RBM4: enables, ISS
- YBX1: enables, ISS

microfilament motor activity (molecular function, GO:0000146)
- O62854: enables, IMP PMID:17947298
- MYO1B: enables, ISS
- P02562: enables, IDA PMID:16179973
- MYH11: enables, IMP PMID:9147986

microtubule binding (molecular function, GO:0008017)
- CRIPT: enables, ISS
- GAS2L2: enables, ISS
- GAPDH: enables, ISS

microtubule severing ATPase activity (molecular function, GO:0008568)
- KATNAL1: enables, ISS

misfolded protein binding (molecular function, GO:0051787)
- CLU: enables, ISS

modified amino acid binding (molecular function, GO:0072341)
- DPEP1: enables, ISS

molecular adaptor activity (molecular function, GO:0060090)
- PKIA: enables, EXP PMID:32338601; enables, IPI with UniProtKB:Q9DBC7 PMID:32338601
- CAPN3: enables, ISS
- AKAP9: enables, ISS

molecular condensate scaffold activity (molecular function, GO:0140693)
- TP53: enables, ISS

molecular function inhibitor activity (molecular function, GO:0140678)
- PKIA: enables, IDA PMID:2040607
- PPP1R1A: enables, EXP PMID:208844

molybdopterin cofactor binding (molecular function, GO:0043546)
- AOX1: enables, ISS

monoacylglycerol lipase activity (molecular function, GO:0047372)
- PLB1: enables, IDA PMID:8509424

monoamine transmembrane transporter activity (molecular function, GO:0008504)
- SLC22A1: enables, ISS
- SLC22A2: enables, ISS

monooxygenase activity (molecular function, GO:0004497)
- CYP3A6 (Cytochrome P450 3A6): enables, ISS
- FMO5: enables, ISS
- FMO4: enables, ISS

monosaccharide binding (molecular function, GO:0048029)
- FBP1: enables, ISS

muramyl dipeptide binding (molecular function, GO:0032500)
- NOD2: enables, ISS

myo-inositol transmembrane transporter activity (molecular function, GO:0005365)
- SLC5A11: enables, ISS

myo-inositol:sodium symporter activity (molecular function, GO:0005367)
- SLC5A1: enables, IDA PMID:7537337

myosin II binding (molecular function, GO:0045159)
- MYH11: enables, IPI with UniProtKB:P02607, UniProtKB:P02612 PMID:9147986

myosin heavy chain binding (molecular function, GO:0032036)
- ACTA1: enables, IPI with UniProtKB:P02562 PMID:16179973

myosin light chain kinase activity (molecular function, GO:0004687)
- MYLK2: enables, IDA PMID:9535879

myosin phosphatase activity (molecular function, GO:0017018)
- PPP1CB: enables, IDA PMID:1336456

myosin-light-chain-phosphatase activity (molecular function, GO:0050115)
- PPP1CB: enables, ISS

neuropeptide hormone activity (molecular function, GO:0005184)
- SPX: enables, ISS PMID:17284679
- VIP (VIP peptides): enables, ISS

neurotransmitter transmembrane transporter activity (molecular function, GO:0005326)
- SLC22A1: enables, ISS
- SLC22A2: enables, ISS

neutral L-amino acid transmembrane transporter activity (molecular function, GO:0015175)
- SLC7A9: enables, IDA PMID:10506149

nitric-oxide synthase activity (molecular function, GO:0004517)
- NOS2 (Nitric oxide synthase, inducible): enables, ISS
- NOS1 (Nitric oxide synthase 1): enables, ISS

nitric-oxide synthase binding (molecular function, GO:0050998)
- ATP1B1: enables, IPI with UniProtKB:Q6Y5E2 (occurs in regular ventricular cardiac myocyte) PMID:19542013
- ATP1A1: enables, IPI with UniProtKB:Q6Y5E2 (occurs in regular ventricular cardiac myocyte) PMID:19542013

nitrite reductase activity (molecular function, GO:0098809)
- NGB: enables, ISS
- MB: enables, ISS

non-sequence-specific DNA binding, bending (molecular function, GO:0044378)
- HMGB1: enables, ISS
- LOC100358571: enables, ISS

nuclear androgen receptor binding (molecular function, GO:0050681)
- PRKCB: enables, ISS

nuclear receptor activity (molecular function, GO:0004879)
- PPARG: enables, ISS
- AR: enables, ISS
- NR3C1: enables, ISS
- AHR: contributes to, ISS
- ARNT: contributes to, ISS

nuclear thyroid hormone receptor binding (molecular function, GO:0046966)
- MED1: enables, ISS

nucleoside diphosphate kinase activity (molecular function, GO:0004550)
- AK1: enables, ISS

nucleoside monophosphate kinase activity (molecular function, GO:0050145)
- AK1: enables, ISS

nucleosomal DNA binding (molecular function, GO:0031492)
- U3KMC4: enables, ISS

oligo-1,6-glucosidase activity (molecular function, GO:0004574)
- SI: enables, ISS

omega peptidase activity (molecular function, GO:0008242)
- APEH: enables, ISS

outward rectifier potassium channel activity (molecular function, GO:0015271)
- KCNQ1: enables, ISS
- KCNK2: enables, ISS

oxidative phosphorylation uncoupler activity (molecular function, GO:0017077)
- UCP1: enables, ISS
- SLC25A4: enables, ISS

oxidoreductase activity, acting on CH or CH2 groups, oxygen as acceptor (molecular function, GO:0016727)
- AOX1: enables, IDA PMID:7786031

oxidoreductase activity, acting on paired donors, with incorporation or reduction of molecular oxygen, another compound as one donor, and incorporation of one atom of oxygen (molecular function, GO:0016716)
- CYP27A1: enables, ISS
